Organism: Homo sapiens
Source: Enrichr
Each entry lists human proteins that interact, or are predicted to interact, with a virus or viral protein.

Human erythrovirus V9 VP2 protein (gene: VP2): YWHAE, CSNK2A1, YWHAQ, BRCA1, GRB2, YWHAZ
Human erythrovirus V9 VP1 protein (gene: VP1): YWHAE, CSNK2A1, YWHAQ, FN1, BRCA1, GRB2, YWHAZ
Human gammaherpesvirus 4 scaffold protein (gene: BdRF1): YWHAG, YWHAE, YWHAB, YWHAQ, SFN, YWHAZ, YWHAH
Human gammaherpesvirus 4 putative capsid protein VP19C (gene: BORF1): YWHAG, YWHAE, YWHAB, YWHAQ, SFN, YWHAZ, YWHAH
Human gammaherpesvirus 4 LF2 protein (gene: LF2): YWHAG, YWHAE, YWHAB, YWHAQ, SFN, YWHAZ, YWHAH
Human gammaherpesvirus 4 thymidine kinase (gene: BXLF1): YWHAG, YWHAE, YWHAB, YWHAQ, SFN, YWHAZ, YWHAH
Human gammaherpesvirus 4 uracil-DNA glycosylase (gene: BKRF3): GLYATL2, SUMO2, RAD23B, UNG, ELAVL1, YWHAZ, PTS
Human gammaherpesvirus 4 A73 protein (gene: A73): YWHAG, YWHAE, YWHAB, YWHAQ, SFN, YWHAZ, YWHAH
Human gammaherpesvirus 4 early antigen protein D (gene: BMRF1): YWHAG, YWHAE, YWHAB, BAG3, SFN, GRB2, YWHAZ, YWHAH
Human gammaherpesvirus 4 BcRF1 protein (gene: BcRF1): YWHAG, YWHAE, YWHAB, YWHAQ, SFN, YWHAZ, YWHAH
Human gammaherpesvirus 4 hypothetical protein (gene: BFRF2): YWHAG, YWHAE, YWHAB, YWHAQ, SFN, YWHAZ, YWHAH
Human gammaherpesvirus 4 ribonucleoside-diphosphate reductase large chain (gene: BORF2): YWHAG, UBC, RRM1, CLTCL1, CLTC, ATM
Human gammaherpesvirus 4 hypothetical protein (gene: LMP1): SRC, YWHAQ, ATM, GRB2, ESR1, YWHAZ
Human gammaherpesvirus 4 hypothetical protein (gene: BRLF1): YWHAG, YWHAE, YWHAB, YWHAQ, SFN, YWHAZ, YWHAH
Human gammaherpesvirus 4 putative BBLF3 protein (gene: BBLF2-BBLF3): YWHAG, YWHAE, YWHAB, YWHAQ, SFN, YWHAZ, YWHAH
Human gammaherpesvirus 4 EBNA-3B nuclear protein (gene: EBNA3B): YWHAG, YWHAE, YWHAB, YWHAQ, SFN, YWHAZ, YWHAH
Human gammaherpesvirus 4 hypothetical protein BCRF2 (gene: BCRF2): YWHAG, YWHAE, YWHAB, YWHAQ, SFN, YWHAZ, YWHAH
Human gammaherpesvirus 4 EBNA3C latent protein (gene: EBNA3C): YWHAG, YWHAE, YWHAB, YWHAQ, SFN, YWHAZ, YWHAH
Human gammaherpesvirus 4 hypothetical protein (gene: BFLF1): YWHAG, YWHAE, YWHAB, YWHAQ, SFN, YWHAZ, YWHAH
Human gammaherpesvirus 4 LF1 protein (gene: LF1): YWHAG, YWHAE, YWHAB, YWHAQ, SFN, YWHAZ, YWHAH
Human gammaherpesvirus 4 capsid assembly protein (gene: BOLF1): YWHAG, YWHAE, YWHAB, YWHAQ, SFN, YWHAZ, YWHAH
Human gammaherpesvirus 4 major DNA-binding protein (gene: BALF2): YWHAG, YWHAE, YWHAB, YWHAQ, SFN, YWHAZ, YWHAH
Human gammaherpesvirus 4 virion protein BBRF1 (gene: LMP2): YWHAG, YWHAE, YWHAB, YWHAQ, SFN, YWHAZ, YWHAH
Human gammaherpesvirus 4 DNA polymerase (gene: BALF5): RB1, RBL1, RBL2, HLA-DRB5, HLA-DRA
Human gammaherpesvirus 8 ORF55 (gene: ORF55): YWHAG, YWHAE, YWHAB, YWHAQ, SFN, YWHAZ, YWHAH
Human gammaherpesvirus 8 ORF32 (gene: ORF32): YWHAG, YWHAE, YWHAB, YWHAQ, SFN, YWHAZ, YWHAH
Human gammaherpesvirus 8 ORF68: YWHAG, YWHAE, YWHAB, YWHAQ, SFN, YWHAZ, YWHAH
Human gammaherpesvirus 8 ORF28 (gene: ORF28): YWHAG, YWHAE, YWHAB, YWHAQ, SFN, YWHAZ, YWHAH
Human gammaherpesvirus 8 ORF61 (gene: ORF61): YWHAG, RB1, RBL1, RBL2, UBC, RRM1, ATM
Human gammaherpesvirus 8 ORF6 (gene: ORF6): YWHAG, YWHAE, YWHAB, YWHAQ, BRCA1, SFN, YWHAZ, YWHAH
Human gammaherpesvirus 8 ORF8 (gene: ORF8): YWHAG, YWHAE, YWHAB, YWHAQ, SFN, YWHAZ, YWHAH
Human gammaherpesvirus 8 ORF40 (gene: ORF40): YWHAG, YWHAE, YWHAB, YWHAQ, SFN, YWHAZ, YWHAH
Human gammaherpesvirus 8 ORF50 (gene: ORF50): YWHAG, YWHAE, YWHAB, YWHAQ, SFN, YWHAZ, YWHAH
Human gyrovirus 1 apoptin (gene: apoptin): YWHAG, YWHAE, YWHAB, YWHAQ, SFN, YWHAZ, YWHAH
Human herpesvirus 3 strain Dumas major capsid scaffold protein: PCNA, YWHAG, YWHAE, YWHAB, YWHAQ, SFN, YWHAZ, YWHAH
Human herpesvirus 3 strain Dumas terminase subunit: YWHAG, YWHAE, YWHAB, YWHAQ, SFN, YWHAZ, YWHAH
Human herpesvirus 3 strain Dumas thymidylate synthase: SRC, STAT1, CLTC, FN1, GRB2, VCAM1, TYMS
Human herpesvirus 3 strain Dumas Tegument protein UL51 homolog (gene: ORF7): YWHAG, YWHAE, YWHAB, YWHAQ, SFN, YWHAZ, YWHAH
Human herpesvirus 3 strain Dumas virion glycoprotein gL: SRC, GSK3B, STAT1, BAG3, STAT3, ARHGEF4, FN1, GRB2
Human herpesvirus 3 strain Dumas Tegument protein UL46 homolog (gene: ORF12): YWHAG, YWHAE, YWHAB, YWHAQ, SFN, YWHAZ, YWHAH

Collection: Virus-Host PPI P-HIPSTer 2020
